Organism: Macaca mulatta
Source: Gene Ontology annotations
Aspect: molecular function
Evidence codes: IEA electronic annotation

Genes annotated directly (1):
- PYCARD: enables, IEA

GO term: Pyrin domain binding
Binding to a Pyrin (PAAD/DAPIN) domain, a protein-protein interaction domain that has the same fold as the Death domain.
Identifier: GO:0032090
Synonyms: DAPIN domain binding; PAAD domain binding
Parent terms: is a protein domain specific binding
